RIMS1
Homo sapiens, miEAA, NPInter mature

microRNAs (15):
- hsa-miR-1262
- hsa-miR-1290
- hsa-miR-145-3p
- hsa-miR-1909-3p
- hsa-miR-1972
- hsa-miR-373-3p
- hsa-miR-377-3p
- hsa-miR-4269
- hsa-miR-4276
- hsa-miR-504-5p
- hsa-miR-541-3p
- hsa-miR-561-3p
- hsa-miR-562
- hsa-miR-579-3p
- hsa-miR-675-3p
